# Rescinnamin

Organism: Homo sapiens
Source: DSigDB
Evidence: PubChem bioassay activity

Targets (12):
- ABCB1 (ATP binding cassette subfamily B member 1)
- FASN (fatty acid synthase)
- KPNB1 (karyopherin subunit beta 1): Potency 5.8048 uM
- MDM2 (MDM2 proto-oncogene)
- CFTR (CF transmembrane conductance regulator): AC50_uM 142.487 uM
- SNUPN (snurportin 1): Potency 5.8048 uM
- EHMT2 (euchromatic histone lysine methyltransferase 2): Potency 8.9125 uM
- GMNN (geminin DNA replication inhibitor): Potency 5.8048 uM; Potency 18.3564 uM
- RAN (RAN, member RAS oncogene family): Potency 5.8048 uM
- GOPC (golgi associated PDZ and coiled-coil motif containing): AC50_uM 142.487 uM
- TDP1 (tyrosyl-DNA phosphodiesterase 1): Potency 12.9953 uM
- MDM4 (MDM4 regulator of p53)
